regulation of motor neuron apoptotic process (GO:2000671)
Mus musculus, miEAA, GO Annotations indirect mature

microRNAs (11):
mmu-miR-3110-3p, mmu-miR-1197-3p, mmu-miR-669c-3p, mmu-miR-466q, mmu-miR-1224-5p, mmu-miR-467f, mmu-miR-125b-5p, mmu-miR-338-5p, mmu-miR-466f-3p, mmu-miR-329-3p, mmu-miR-362-3p
